Organism: Homo sapiens
Source: Enrichr library GWAS Catalog 2025
Set type: genes mapped to variants associated with a trait
Resource: https://www.ebi.ac.uk/gwas

Genes (9):
ADARB2, KIAA0319, WDR64, PLEKHF2, KDM4C, FSHR, ULBP1, TINAG, WWOX

Gene set: RADIATION RESPONSE
